Organism: Bos taurus
Source: Gene Ontology annotations
Aspect: biological process
Evidence codes: IBA biological aspect of ancestor; IEA electronic annotation

Genes annotated directly (3):
- EMILIN2 (elastin microfibril interfacer 2): involved in, IEA
- F11R (F11 receptor): involved in, IEA
- MMRN1 (multimerin 1): involved in, IBA; IEA

GO term: positive regulation of platelet aggregation
Any process that activates or increases the frequency, rate or extent of platelet aggregation. Platelet aggregation is the adhesion of one platelet to one or more other platelets via adhesion molecules.
Identifier: GO:1901731
Synonyms: positive regulation of blood platelet aggregation; up regulation of blood platelet aggregation; up regulation of platelet aggregation; up-regulation of blood platelet aggregation; up-regulation of platelet aggregation; upregulation of blood platelet aggregation
Parent terms: is a positive regulation of homotypic cell-cell adhesion; is a regulation of platelet aggregation
Regulates: positively regulates platelet aggregation
